Regulon: AT1G04880 binding targets
Species: Arabidopsis thaliana
Database: Plant Cistrome DAP-seq (O'Malley et al. 2016)
Family: ARID
Product: HMG (high mobility group) box protein with ARID/BRIGHT DNA-binding domain-containing protein
GEO sample: GSM1925139
Assay: DAP-seq on PCR-amplified, unmethylated leaf genomic DNA
Peaks: 2273
Target rule: peak summit from 1,000 bp upstream to 200 bp downstream of the gene start

Genes with a peak near their start (803):
LAC16, AT5G20045, GUN5, CTF7, AT2G38640, AT5G40620, AT5G24810, ATL9, TBL10, AT4G17920, AT1G76940, MAF1, AT3G05830, HB18, LSM6A, RCA, AT2G22426, BEL1, SEC61 BETA, AT2G32130, AT3G11690, AT4G19980, AT4G30180, AT1G35255, RSH2,
AT5G03130, AT1G21395, scpl28, ACS11, AT2G27670, AT1G54540, AT2G24130, AT5G03930, AT2G02498, AT3G12440, LOB, AT1G50080, AT1G06630, AT3G27906, AT5G42200, AGK2, AT5G26690, AT2G21045, CP12-3, LCR51, AT1G70200, AT1G33110, AT1G64470, AT1G34320, NSP2,
PME3, AT3G47490, MIR399a, AT3G28950, AT4G22470, AT2G36895, DOF4.3, PKp3, PYL1, AT1G67580, AT1G03890, AT2G43261, BHLH100, AT2G36210, CDC2, AT5G11650, AT1G32970, QWRF4, ABCG4, AT4G29920, emb1507, COI1, VDD, AT4G11970, AT5G55650,
pBRP2, TSB2, AT5G38440, AMS, SPT16, AT5G07030, AT2G21180, SOT17, AT5G26262, AT2G15610, AT1G02810, AT4G25400, AT4G33800, AT3G50350, AT5G03250, RIPK, AT5G17350, AT2G32275, AT4G38052, AT3G59845, AT5G57510, PUB26, AT4G21366, AT1G52750, EMB3114,
AT1G03070, RLP28, MEE23, AT5G55507, UBQ3, ELP, AT4G37220, CDC6, PUB29, AT1G13930, AT5G62900, LAC8, SIR, AT3G14760, BGAL15, BGLU22, RGTA2, STM, AT5G17340, NAC075, AT2G14095, At1g78690p, AFP2, AT3G15470, ATOZI1,
AT5G65590, AT3G12830, AT3G24060, AT5G45670, AT1G27695, AT5G51310, RAP2.7, EBF2, AT1G72700, AT5G16500, AT1G56145, IREG3, AT5G54100, AT3G28610, AT3G05746, AT1G56020, PMI1, ENGase85B, COR413-PM1, AT3G18773, AT3G24070, AT5G27430, QWRF7, RBOHA, OXS2,
AT3G05741, AT5G02385, ARR11, AT3G30345, AT5G14210, AT3G62940, AT2G31018, CYP77A9, AT1G54420, AT5G20810, NLM1, emb2170, AT4G10360, AT1G09510, AT1G32090, AT5G53740, AT4G05310, AT4G20840, AT5G24820, AOP1, AT3G20900, AT5G22355, WIP3, RR23, AT5G41100,
AT3G54210, AT5G17500, TOP3A, ALG10, U2.7, AT5G35950, BGLU21, AT3G14830, AT4G18395, AT2G25770, CYP94B2, AT2G28810, SS3, ETT, MIR399d, DTX1, FCLY, PIF3, AT5G44830, AT2G39210, AT5G35945, AT1G06050, AT5G44410, AGL46, AT1G19900,
AT3G53630, ALDH2B7, AT5G62720, AT1G21060, AT3G25270, AT3G30390, AT5G55660, AT5G38780, CCR2, AT3G62735, AT1G06330, EMB1968, AT1G58110, DOT5, SPCH, UBP3, AT3G20460, AT1G19620, AT4G22630, CYP710A3, GDPD5, AT5G26010, AT5G48900, AT3G15250, BES1,
TRM18, RLK, TCP24, AT1G65850, NHL25, AT1G76210, AT5G67390, AT5G16486, AT5G54200, AT5G41280, AT3G59800, AT5G01710, AT5G59020, AT5G35810, AT1G64290, NRPB8B, TUA5, AT4G21640, AT3G13370, AT2G19090, TRM8, PEP, AT1G03180, ABCG12, RLP16,
AT5G40590, MYB81, CDR1, AT1G76550, AT5G36130, AT4G35110, IMS2, DELTA-TIP, AT1G34520, WOX13, AT2G19880, AT2G04090, AT3G44713, AT4G25330, MIR396a, AT5G40595, AT4G38050, AT5G51670, BLH1, AT2G42060, SPL, UBP13, PLAT2, AT5G05060, AT1G49032,
AT4G09649, PIL1, ZFP6, AT5G01712, PLDALPHA1, AT5G16110, MBD11, CYP702A6, HB17, AT5G58830, Tic22-IV, AT2G05220, LHCB4.3, EGL3, DIN2, ASD2, AT2G01990, AT3G27210, AT1G32975, ATPK7, AT3G55240, MIR172b, AT2G04170, AT5G01790, AT2G16586,
AT2G30760, AT5G44580, AT5G11070, AT1G72350, BAS, AT3G45540, AT1G34020, AT1G31110, TOR1, SPPL3, SNF4, AT3G27680, AT1G62240, AT5G48605, AT2G41905, AT3G51057, HSP23.6-MITO, AT4G36850, AT5G19090, PSP, LCR45, COPT1, AT1G30020, CUE1, AT4G10910,
AT2G19410, TUB3, ACT2, ATPMEPCRB, AT4G15700, AT1G68810, CSLG1, GPAT4, AT1G51840, AT5G27238, TBL32, AT4G19720, AT1G07985, SDR2, AT2G22180, AT1G23465, AT3G17130, AT1G28240, AT3G62730, CEP2, MIR166a, AT5G05070, AT1G44941, GLTP2, EC1.2,
AT1G49475, AT2G04305, AT5G62280, AT5G28090, AT5G66590, AT1G36925, LCR59, AT3G06125, AT2G33830, AT3G27590, ERL1, IMPA-5, AT5G14350, AT2G05330, AT1G25550, AT2G40435, AT1G24577, TIP1, PTF1, SGP1, AT2G29970, AT1G73860, VND7, AT5G52280, AT4G08691,
NAC1, GEK1, AT5G54585, CEN2, GRF2, AT1G66860, MIRO3, AT5G25260, AT5G42420, AT3G23190, MIR417, AT5G10340, AT3G30280, G6PD1, AT1G76240, CYP71B2, STY1, VTE5, AT5G50090, MAP70-1, AT3G25280, AT2G01023, MES1, AT5G07020, GAPB,
AT1G61353, MRH1, ANNAT3, EDA21, AT3G63240, OSB3, SRF5, NF-YC4, IPT8, AT1G63206, AT2G16535, CIPK25, AT4G32105, AT1G43770, AT3G50337, ORP2A, AT4G23510, AZI1, AT3G21770, AT5G03560, AT1G53420, PLDP1, AT1G60580, OFP13, AT4G10720,
AT4G37510, CLE9, RGL3, KMS1, PCAP1, AT5G38760, NF-YB4, UMAMIT25, AT3G43960, AT3G15520, UEV1D-4, AT5G12323, AT1G54410, AT1G73470, NAC086, AT3G22540, AT3G57320, AT3G62950, AT1G31875, LCR12, AT1G78310, AT1G44180, AT2G27200, XTH20, AT3G50140,
AT5G50450, AT4G17940, AT1G19710, AT5G42410, AT4G37920, MYB49, AT3G12350, AT3G15260, NAC082, ABCG34, AT1G10490, RCI2A, SCPL51, AT1G77700, WOX11, AT1G56415, AT2G16505, AT5G49370, AT3G21660, AT2G15292, AT5G24570, SPT1, AT3G45180, TGA3, ZIGA4,
PDAT, AT3G19340, PMEAMT, AT1G30060, RABA5E, SIAR1, PLS, CYP72A14, AT4G19180, DAN1, AT3G12345, AT5G27770, AT1G66880, AT5G46990, CYN, AT5G05880, AT1G08900, GRXC2, BRU6, AT1G43020, AT3G14200, AT5G17270, AXR3, AT4G03140, AT2G42660,
AT2G43340, AT1G61600, AT1G28150, AT2G36710, EXPB4, SDR4, WRKY49, AT3G15080, AT5G22390, EXPA12, AT4G25845, AT3G27400, WRKY61, AT3G24450, CBP60G, AT4G03728, AT1G34300, AT1G19210, RALFL20, AT5G11840, MYB46, CCR3, AT3G14040, AT3G41979, ATGA2OX1,
AT2G16365, AT5G24320, AT2G01020, AT1G76728, ERF2, AT1G47940, AT1G13607, CYP81F2, AT5G58390, AT2G46550, AT5G65650, AT4G01610, AT2G40230, AT1G09390, AT2G05350, AT3G60110, AT2G01610, AT1G05575, INVH, PDLP6, ELM1, AT1G77610, AT3G05300, AT3G11380, NHL3,
AT3G49305, TSF, RBL1, AT1G58220, EXO70D1, AT4G11300, AT1G49940, AT5G35605, AT5G13760, AT5G02435, AT5G40030, IREG2, AT3G17410, AT1G12630, AT4G10680, AT3G18500, MIR169g, AT3G47400, CH1, ATHB-15, AT3G20030, GPAT1, EXPA1, AT3G43250, NIC2,
AT5G63480, MIR156g, TCL1, AT3G14340, AtATG18a, AT5G22560, AT3G15070, PDLP7, AT1G23570, AT3G18560, AT5G62080, AT5G42490, P5CS1, PERK9, TRM15, AT2G31690, AT4G18180, ZW2, SKS2, AT5G17700, bHLH38, MAPKKK9, AT1G30280, AT2G02700, HTR12,
SRF2, AT3G16850, AT3G22710, AT4G10895, OASC, AT3G30840, AT5G60710, RGLG4, ORP4B, AT5G41590, AT1G63205, MYB15, AT5G40900, CLE21, AT3G43430, BSK8, AT4G37240, CLA1, AT1G12190, AT4G16630, AT1G06060, AT4G17790, AT1G72200, AT2G04070, MLO7,
AT-P4H-1, AT3G49115, AT5G23212, AT1G05700, CLE26, TES, UGT84A1, AT5G37540, PP2-B2, CALS1, AT4G08039, AT2G19050, AT3G17340, AT1G61860, TET8, ABO6, AT2G03933, AT1G08670, HCT, MYB25, AT1G07440, AT5G44490, PHYB, NPC3, CCT2,
AT1G74450, XTH6, WNK7, AT5G43550, LHCB2.3, AT5G23180, AT4G13968, AT4G35380, AT1G48598, AT5G60060, CLV3, AT1G52800, AT5G41250, AT5G67050, AT1G79420, AT4G17020, AT3G14750, TS1, PAP15, AT3G22270, AT4G12500, AT1G47610, NAC058, BON2, AT5G27920,
LAX3, AT1G58242, THO7, AT3G11950, AT2G01010, AT1G54870, ATL8, AT1G73660, AT1G67880, AT2G20080, AT5G07400, AT3G47510, UGE2, AT3G11590, RPS9, AT1G27850, CRF11, TO1, AT4G03827, XTH10, HDT4, CYP705A8, AT1G70581, ENODL22, AT1G58225,
AT2G30560, UBQ13, UFO, LSH9, ZFP2, AT5G16567, bHLH39, AT4G13965, AT3G11960, AT2G41590, AT1G68180, AT4G39050, POK2, AT1G23040, RHA3A, AT1G09370, HB52, AT1G30016, AT1G65845, CCD7, AT3G20640, AT2G35120, AT5G53030, AT5G40348, SYP122,
AT2G40008, AT1G19530, SBT4.12, AT2G21187, BHLH32, AT1G19968, DAG1, AT1G07680, ATCSLA09, AT3G50620, AT4G37700, CYP718, AT2G04280, AT4G19420, AT2G08986, CYP71B6, MIR399e, HCF153, AT5G11020, AT1G76960, AT5G58400, AT5G26160, RABA2c, AT2G01021, MYB42,
AT5G02460, CYP71B25, AT1G64107, AT1G52790, EXPA2, AT5G66600, AT2G42030, TCH2, SMB, RLP57, AT5G67350, CRK39, FRUCT5, AT2G03510, AT1G04280, AT5G44770, AT1G04778, UNE9, AT1G70280, CIPK5, AT2G26090, ORP1B, AT3G52170, AT4G22290, AT1G54860,
AT1G10385, AT3G23060, AT4G08395, AT1G74205, AT1G70040, AT5G26630, NF-YC10, AT1G29370, GGP1, ABCB19, AT3G17480, CESA10, AT3G13594, AT3G14330, AT2G36724, KNAT7, AT2G28230, AT2G26030, NAPRT2, AT2G41000, CYP78A10, AT1G29380, NAT7, BGLU9, AT3G22160,
LOG7, AT1G61770, AT4G32860
